Relations of Homo sapiens GLT6D1 in curated interaction databases, through Pathway Commons

GLT6D1 interacts with ALG9 (BioGRID) [PMID 33961781]; CANX (BioGRID) [PMID 33961781]; DNAJB9 (BioGRID) [PMID 33961781]; GLB1L2 (BioGRID) [PMID 33961781]; PRXL2A (BioGRID) [PMID 33961781]; RMND1 (BioGRID) [PMID 33961781].